Organism: Caenorhabditis elegans
Source: WormEnrichr library GO Biological Process AutoRIF
Set type: genes linked to the term through PubMed papers that mention both

Genes (9):
vps-34, ced-3, lst-4, rab-5, ced-9, ced-4, unc-38, egl-1, dyn-1

Gene list: positive regulation of apoptotic signaling pathway (GO:2001235)
